Cell type: Rod bipolar cells, Eye
Species: Homo sapiens
Database: ScType database
Tissue: Eye

Expressed markers (18):
- CABP5 (calcium binding protein 5)
- Car8
- CASP7 (caspase 7)
- GABRA1 (gamma-aminobutyric acid type A receptor subunit alpha1)
- GRM3 (glutamate metabotropic receptor 3)
- KCNA4 (potassium voltage-gated channel subfamily A member 4)
- KCNMA1 (potassium calcium-activated channel subfamily M alpha 1)
- LHX4 (LIM homeobox 4)
- OTX2 (orthodenticle homeobox 2)
- PCP4 (Purkinje cell protein 4)
- PRKCA (protein kinase C alpha)
- RCVRN (recoverin)
- RORB (RAR related orphan receptor B)
- RPA1 (replication protein A1)
- SEBOX (SEBOX homeobox)
- SLC1A2 (solute carrier family 1 member 2)
- VSTM2B (V-set and transmembrane domain containing 2B)
- VSX2 (visual system homeobox 2)
